Organism: Homo sapiens
Source: miEAA, NPInter mature

microRNAs (6):
hsa-miR-15b-5p, hsa-miR-374a-3p, hsa-miR-499a-3p, hsa-miR-155-3p, hsa-miR-491-3p, hsa-miR-613

microRNA set: PTAR1
